# cartilage

Organism: Homo sapiens
Source: Enrichr library Enrichr Users Contributed Lists 2020
Set type: gene lists contributed by users
Resource: https://maayanlab.cloud/Enrichr

Genes (334):
HFE, IER3, ADAMTS7, CDO1, MNDA, ARID5B, SPHK1, TNFRSF9, TNFRSF14, MYO10, LBP, PLK2, CAST, H6PD, SLC39A14, SAA4, IFITM2, SRGN, LUM, ACVR1B, FTH1, SLC48A1, NFIL3, P2RX4, PFKFB3,
ST3GAL1, SH3PXD2B, CXCL5, EGFR, SMOX, PLPP3, IGFBP3, LOX, PRG4, CASP5, MICALL2, PTPN2, TNFAIP6, VNN1, IL6, ISM1, SOD2, BCKDHB, STX6, KLHL24, CASP4, SLIT3, LCN2, ADORA1, ORM2,
BNIP3, CNNM2, CDKN2B, TM4SF1, EFNA5, SAA1, ICAM1, COXFA4L2, XDH, PTGES2, RHBDF2, TLR3, JUNB, SDC4, IL1RAP, MEDAG, RASSF2, NRP2, GAS1, PLAC1, ETV5, PTX3, PGD, CLMP, SLC16A2,
BST1, CASP6, ORM1, ATOH8, A4GALT, FAM20A, SLC22A4, ARHGAP24, SBNO2, IRAK3, CH25H, PDPN, TMEM176A, SLC6A14, TNFRSF1B, MMP12, C4B, MGST2, RRAD, CLU, EREG, AHR, RUNX1, NBL1, RGS16,
SLC16A1, CCL2, FOSL2, ADAM23, CXCL1, GTSE1, HSD17B11, IFITM3, TLR4, TAPBP, AXL, DCLK1, GPX3, NPAS2, CEBPD, SNCG, ATP2B4, GAS7, PTGER4, FAM43A, NSG1, NRP1, TRAF3IP2, PRKAR1B, IL13RA2,
SLC39A8, EGLN1, OSMR, TNIP1, AVPR1A, NFKB1, RNF144A, LY6E, SMIM3, CTPS2, ECM1, INF2, BIRC3, ASAP1, TNFAIP2, KCTD12, C4A, PHLDA1, MMP13, CD47, B4GALT1, DGAT2, FGF2, ARTN, NOS2,
AMPD3, CDH11, PTGS2, TRAF2, SLC4A4, CD302, MMP2, ARHGDIB, DRAM1, ROBO2, CX3CL1, CEBPB, CCL20, HIPK2, RGS4, FABP4, C4B_2, P2RY6, EPAS1, SLITRK6, ANXA8, PNRC1, BIRC2, FAM162A, ATP10D,
EGLN3, PRR16, GBP4, CHL1, FABP5, GGTA1, BHLHE40, NAPEPLD, GLRX, SPIDR, STK17B, CTSO, CCL7, CYP7B1, ALCAM, GRB14, MAP3K8, GLIPR1, PDGFRA, OLFML2B, STAT2, RNF150, BCL3, TLR2, APCDD1,
GCNT2, CXCL2, PRND, SNTB1, PDZRN4, PYHIN1, ADAM17, ADRA2A, HSPA1B, PLAT, HP, SOD3, FLOT2, SLC11A2, NFKBIA, ZFP36L1, PDZD2, EPB41L3, MMP3, FAP, STEAP4, PDE5A, LY96, ARRDC3, LDHA,
IL34, CFB, PGM2, FAH, HCAR2, S100A4, PODNL1, IMPA2, HSPA4L, CXCL6, CD14, SLPI, ARG2, PRSS23, GJA1, LRIG1, CPA6, SPRED2, PTGES, SCARB1, GBP1, CAMKK2, ABCA1, LRRC32, TIMP1,
SAA2, ZSWIM6, MMP9, GPR84, SLC44A3, TGFBR3, CXADR, PLA2G4A, HPR, SOCS3, GBP2, SGCD, ABCC4, ANKRD55, ZC3H12A, FOSL1, TMEM176B, HSPA1A, ANXA8L1, LAYN, GPNMB, SERPINE2, SERPING1, IL1R1, CDKN2A,
BATF, DCN, PIM2, PROS1, FAS, ITIH2, IL13RA1, LTBP2, MOCS1, HCAR3, CD44, ADM, CP, NFKBIZ, TNIP3, RIPK3, MMP10, RND1, CXCL3, GBP3, LAMB1, CD80, NADK, SPP1, ADD3,
PLXND1, DTNBP1, DUSP6, NEK6, DDIAS, ANGPT1, PLSCR1, MICOS10-NBL1, FGF7, SLC16A3, ADAMTS5, SLC25A37, IFNAR2, B4GALT5, ARID5A, SOSTDC1, ERRFI1, C3, GDPD1, CYP1B1, FABP5P3, ABLIM1, FMNL3, ALDH1L1, PLET1,
GBP7, ANGPTL4, STOM, BDKRB1, PTGR1, B4GALNT1, CCL5, SDC1, PCDH7
